Gene list: heat acclimation (GO:0010286)
Species: Caenorhabditis elegans
Database: WormEnrichr library GO Biological Process 2018
Set type: genes annotated to a Gene Ontology biological process

Genes (10):
- hsb-1 (Heat shock factor-binding protein 1)
- hif-1 (Hypoxia-inducible factor 1;PAS domain-containing protein)
- zmp-2 (Matrix metalloproteinase-B)
- daf-2 (Insulin-like receptor subunit beta;Protein kinase domain-containing protein;receptor protein-tyrosine kinase)
- par-5 (14-3-3 domain-containing protein;14-3-3-like protein 1)
- prdx-2 (Peroxiredoxin prdx-2)
- daf-12 (Nuclear hormone receptor HR3;Nuclear hormone receptor family member daf-12)
- prmt-1 (Protein arginine N-methyltransferase 1)
- daf-16 (Forkhead box protein O)
- gst-10 (Glutathione S-transferase P 10;glutathione transferase)
